restrictive cardiomyopathy
Mus musculus, Rat Genome Database disease ontology annotations

An intrinsic cardiomyopathy characterized by impaired ventricular filling, with normal or decreased diastolic volume of either or both ventricles typically resulting from increased stiffness of the myocardium.

Identifier: DOID:397
Synonyms: constrictive cardiomyopathy; primary restrictive cardiomyopathy; RCM; restrictive cardiomyopathies
Parent terms: is a intrinsic cardiomyopathy
Child terms with annotated genes: familial restrictive cardiomyopathy 6 (2); hypertrophic cardiomyopathy 26 (3); familial restrictive cardiomyopathy 1 (3); familial restrictive cardiomyopathy 3 (1); endomyocardial fibrosis (19)
Evidence codes: IAGP association of genotype and phenotype; IGI genetic interaction; ISO sequence orthology

Genes annotated directly (22):
- Acta1 (actin alpha 1, skeletal muscle): ISO from ClinVar PMID:10528865
- Ccn2 (cellular communication network factor 2): ISO PMID:19381071
- Des (desmin): ISO PMID:11298680
- Dmd (dystrophin, muscular dystrophy): ISO from ClinVar PMID:25741868
- Dsp (desmoplakin): ISO from ClinVar PMID:25351510
- Flnc (filamin C, gamma): ISO from ClinVar PMID:25741868
- Map2k3 (mitogen-activated protein kinase kinase 3): ISO PMID:11593045
- Map2k6 (mitogen-activated protein kinase kinase 6): ISO PMID:11593045
- Mapk14 (mitogen-activated protein kinase 14): IGI PMID:11593045
- Myh6 (myosin, heavy polypeptide 6, cardiac muscle, alpha): ISO from ClinVar PMID:25741868
- Myh7 (myosin, heavy polypeptide 7, cardiac muscle, beta): ISO from ClinVar PMID:11861413; ISO from ClinVar PMID:12707239
- Myl3 (myosin, light polypeptide 3): ISO from ClinVar PMID:24111713
- Myoz2 (myozenin 2): ISO from ClinVar PMID:24033266
- Mypn (myopalladin): IAGP from MouseDO; ISO from ClinVar PMID:25741868
- Pdlim3 (PDZ and LIM domain 3): ISO from ClinVar PMID:25741868
- Prdm16 (PR domain containing 16): ISO from ClinVar PMID:23768516
- Prkcd (protein kinase C, delta): ISO PMID:9458880
- Slc25a4 (solute carrier family 25 (mitochondrial carrier, adenine nucleotide translocator), member 4): ISO from ClinVar PMID:25741868
- Tnni3 (troponin I, cardiac 3): IAGP from MouseDO; ISO from CTD PMID:12531876; ISO from ClinVar PMID:12531876; 1 more
- Tnnt2 (troponin T2, cardiac): ISO PMID:16651346
- Ttn (titin): ISO from ClinVar PMID:25741868
- Wrn (Werner syndrome RecQ like helicase): ISO PMID:15916825

Further genes annotated to more specific terms (23):
Ace, Ace2, Adrb1, Agt, Ccl2, Col3a1, Cryab, Cxcl12, Fndc5, Hbb-b1, Igf2r, Kcnh2, Kif20a, Klf15, Mir125b-2, Pnpla2, Sirt4, Sirt6, Taf1a, Tgfb1, Uts2, Uts2r, Vwf
